fatty acid catabolic process (GO:0009062)
Saccharomyces cerevisiae, YeastEnrichr library GO Biological Process 2018

Set type: genes annotated to a Gene Ontology biological process

Genes (17):
SPS19, PAH1, TES1, ERG10, PXP1, IDP3, ANT1, EHT1, DCI1, EHD3, MDH3, MGL2, ECI1, POX1, FOX2, POT1, EEB1
